microRNA set: NDUFB10
Species: Homo sapiens
Database: miEAA, NPInter mature

microRNAs (22):
hsa-miR-646, hsa-miR-212-3p, hsa-miR-4271, hsa-miR-3142, hsa-miR-1301-3p, hsa-miR-103a-2-5p, hsa-miR-132-3p, hsa-miR-885-3p, hsa-miR-502-3p, hsa-miR-4325, hsa-miR-1915-3p, hsa-miR-663b, hsa-miR-744-3p, hsa-miR-3158-3p, hsa-miR-205-3p, hsa-miR-431-3p, hsa-miR-2110, hsa-miR-4269, hsa-miR-361-3p, hsa-miR-221-3p, hsa-miR-107, hsa-miR-1972
